microRNA set: Aqp4
Species: Mus musculus
Database: miEAA, miRTarBase mature

microRNAs (2):
- mmu-miR-9-5p
- mmu-miR-181a-5p
